Granular cells, Blood
Mus musculus, singleCellBase

Subtypes: Granulocyte monocyte progenitors
Papers: Single-cell transcriptomics of 20 Mouse organs creates a Tabula Muris
Tissue: Blood

Markers, PMID 30283141 (7):
Cd68 Pld4 Flt3 Itgb2 Ahnak Mpeg1 Kit
